Organism: Mus musculus
Source: Mouse Genome Informatics, Mammalian Phenotype annotations of single-gene genotypes

Genes whose perturbation gives this phenotype (1):
- Prickle3 (prickle planar cell polarity protein 3): Prickle3<em1Mxg>/Y PMID:32516135; Prickle3<em1Mxg>/Prickle3<+> PMID:32516135

Phenotype: increased retina vascular tortuosity
increase in the degree of twisting of any of the retinal blood vessels
Identifier: MP:0031141
Synonyms: increased retinal vascular tortuosity; tortuous retinal blood vessels
Parent terms: is a abnormal retina blood vessel morphology
